regulation of establishment or maintenance of cell polarity
Homo sapiens, Harmonizome dataset GO Biological Process Annotations

Any process that modulates the frequency, rate or extent of the specification, formation or maintenance of anisotropic intracellular organization or cell growth patterns. (Gene Ontology, GO_0032878)

Link: http://amigo.geneontology.org/amigo/term/GO:0032878
Set type: biological process
Association: gene-biological process associations from curated gene annotations
Measurement: association by literature curation

Genes (18):
ARFGEF1, BCAS3, CDH5, GATA3, IGF1, KANK1, KIF20B, KRIT1, LLGL2, PTK2B, RACK1, RAP1B, RNF41, ROCK1, ROCK2, SHTN1, TEK, WDPCP
